# DNA biosynthetic process

Organism: Canis lupus familiaris
Source: Gene Ontology annotations
Aspect: biological process
Evidence codes: IEA electronic annotation

The biosynthetic process resulting in the formation of DNA.

Genes annotated directly: involved in, IEA (68):
A0A8I3MAX1, A0A8I3MCM3, A0A8I3MH18, A0A8I3MM17, A0A8I3MNZ0, A0A8I3MQY8, A0A8I3MRN0, A0A8I3MRU3, A0A8I3MXU3, A0A8I3N1F7, A0A8I3N1G2, A0A8I3N826, A0A8I3NA25, A0A8I3NAD0, A0A8I3NC32, A0A8I3ND54, A0A8I3NQC2, A0A8I3NR59, A0A8I3NV24, A0A8I3NWX3, A0A8I3NYA5, A0A8I3P5K7, A0A8I3P9X6, A0A8I3PCD0, A0A8I3PCM6,
A0A8I3PE16, A0A8I3PEE9, A0A8I3PGY0, A0A8I3PKK5, A0A8I3PM04, A0A8I3PN30, A0A8I3PND9, A0A8I3PT40, A0A8I3PU77, A0A8I3PUD8, A0A8I3Q0V8, A0A8I3Q9P7, A0A8I3QJ55, A0A8I3QJH4, A0A8I3QY77, A0A8I3QZC7, A0A8I3RP06, A0A8I3RRJ0, A0A8I3RSZ0, A0A8I3RTI6, A0A8I3RTS3, A0A8I3RVL9, A0A8I3RXJ6, A0A8I3RXR6, A0A8I3S056,
A0A8I3S3Z8, A0A8I3S5F9, A0A8I3S9J4, DNTT, LIG1, LIG3, LIG4, POLB, POLD2, POLD3, POLG, POLG2, POLK, POLL, POLM, REV1, REV3L, TERT

Further genes annotated to more specific terms (36):
A0A8I3PSC0 A0A8I3PW20 ACD CDKN2D DKC1 DTL FAAP20 HMBOX1 HROB MAD2L2 NHP2 PCLAF PCNA POLA1 POLD4 POLDIP2 POLE POLE2 POLH POLI POLN POLQ PRIMPOL RAD50 SPATA22
SPRTN SYCP1 TEP1 TERF1 TERF2 TK1 VCP WRAP53 WRN WRNIP1 XRCC5

Identifier: GO:0071897
Synonyms: DNA anabolism; DNA biosynthesis; DNA formation; DNA synthesis
Parent terms: is a DNA metabolic process; is a nucleic acid biosynthetic process
Child terms with annotated genes: DNA synthesis involved in DNA repair (12); RNA-templated DNA biosynthetic process (65); DNA synthesis involved in DNA replication (20)
